microRNA set: regulation of intestinal epithelial structure maintenance (GO:0060730)
Species: Homo sapiens
Database: miEAA, GO Annotations indirect mature

microRNAs (26):
hsa-miR-627-3p, hsa-miR-2681-5p, hsa-miR-4531, hsa-miR-30a-5p, hsa-miR-5192, hsa-miR-6828-3p, hsa-miR-6131, hsa-miR-133a-5p, hsa-miR-6738-3p, hsa-miR-299-5p, hsa-miR-1270, hsa-miR-6835-3p, hsa-miR-544a, hsa-miR-3692-5p, hsa-miR-185-5p, hsa-miR-5003-3p, hsa-miR-4263, hsa-miR-620, hsa-miR-576-5p, hsa-miR-7849-3p, hsa-miR-29b-1-5p, hsa-miR-93-3p, hsa-miR-4644, hsa-miR-6071, hsa-miR-4306,
hsa-miR-138-5p
